Organism: Homo sapiens
Source: Harmonizome dataset JASPAR Predicted Human Transcription Factor Targets 2025
Set type: transcription factor
Association: target gene-transcription factor associations predicted using known transcription factor binding site motifs
Measurement: association by computational motif search

Genes (2054):
H4C15, SERPINF2, H3C7, ZNF701, ASDURF, CDPF1, PINX1, MPZ, H2AC11, JAM2, ZBTB35, BROX, SUPT20HL2, CCDC149, TACR1, CSTPP1, RAB33B, CLEC12A, PEX39, OR4F17, LILRB1, CT45A8, NPRL3, DDI2, AKR1C1,
RELA, CLEC1B, MYL12B, CCN4, TVP23C-CDRT4, RHOJ, SPNS1, ZNF585A, DYTN, OTOL1, CDH19, MRPL37, TRIM51G, IL3RA, C4BPB, ISY1-RAB43, NTNG2, ARMC1, DROSHA, SHBG, SLC25A21, ACTL8, TAAR2, CENPS-CORT, SENP8,
LYG2, TAL2, SLC9A7, TGM3, CACNA1C, PPT1, CFC1, UGT1A5, GNAO1, TAS2R40, CEP192, DDI1, CFAP91, GIMAP7, UMAD1, ZNF556, OR1R1, CLCF1, PLPPR3, PAX9, TMC1, SPATA46, MUC2, MORC1, ACTN1,
ZNF517, AOC1, LRRC37A3, TGFBR2, MACC1, TMED6, PSD4, HRNR, PIK3C3, ZNF134, CNDP1, FOLR2, GTF2IRD2B, SMAD4, MS4A1, CA5A, THRSP, CDH26, CDKN2C, TRPS1, SLN, ZACN, GTF3C3, PROC, MLLT11,
LAX1, GRM1, STRIT1, IL17C, CRYBB2, AKR1B10, GOLGA6A, VAMP3, GOLT1A, ZNF98, TCEAL8, MBOAT4, PCDHB16, IFT122, CCDC30, ZNF561, RNASE7, RNF7, VBP1, REXO2, FARSA, RPS6KB1, TUBD1, SCARA5, ZNF395,
ARAP1, MESP2, GP5, SPINT4, TRIM26, ALG10B, TANK, C1D, HDAC1, CDKAL1, SERPINB8, PMPCB, KPTN, LGALS9C, THSD4, EVI5, SPTLC1, SPATA31G1, ZNF197, SIPA1L1, NUTM2G, CXCL13, PF4V1, SF3B4, OXSM,
IGF2R, SEPTIN7, PSMC5, TSHB, TMEM269, AQP9, LSM12, UBE2T, AAR2, IFNK, SARS1, CDC14A, RCN1, SLAMF8, FAM177A1, LIMK1, GJA10, FAH, TCEAL6, ADAT1, PHOX2B, SMIM10, SOSTDC1, CTAGE8, PAPPA2,
OR9A4, ARHGAP5, CHST2, RAD54L2, CACHD1, WDR26, SMIM9, OR5B17, HERC6, DUSP21, EIF4A2, TMEM17, NDUFV2, GDNF, GLB1L3, LRRN4, MC2R, METTL2A, MMGT1, B3GNT3, RGPD5, AAAS, UGT1A4, FLACC1, ELAPOR1,
CDH12, INTS6, ANTXR2, IAPP, SULT1B1, PCGF3, CACYBP, HNRNPA3, COL9A1, PCDHB2, XCL1, IFNL2, PYHIN1, STRC, PCSK9, SRRM5, AIF1, TAF11L14, OR3A2, POLE2, CFAP45, DNASE2B, TOGARAM2, OR5BS1, SLC36A4,
BSND, PLXNB1, HIPK1, MC3R, ACOT8, ZSWIM3, FBXO38, OR2T7, NPB, TNFSF10, OR1L3, EPX, SLC38A1, RPAIN, MORN3, CYP21A2, MKRN2OS, CREB3L4, ACRV1, SATL1, CNTN6, ABCC3, TBC1D8B, CLCA2, GH1,
GH2, FSD2, LMOD3, WDR75, CSHL1, CSH2, CSH1, ENTHD1, FAM178B, LY6G5C, LYRM7, MPZL2, DEFB119, ALKAL1, MTARC1, MRPL48, EIF5AL1, SGPP2, CCKBR, ZNF500, SYT4, POU1F1, PTPRC, BPNT1, PEG10,
LY75-CD302, KMT2D, FKBP1C, BCR, PIGU, FAM149B1, COL6A3, MSLN, SLC16A9, BDKRB1, VWA7, WSB2, FAM161A, KRTAP20-4, AMBN, TESK2, CD48, POTEF, FMN1, MGAT4A, LIPK, BNIP5, REG3A, CT45A7, NSA2,
BMPR1A, SCYGR2, ZNF474, ZNF475, ANKRD37, CRBN, PRCC, MS4A6A, GPANK1, RGL4, MUL1, CCIN, VEGFD, ETV6, ZNF705A, SERPINA9, IFT38, CKAP4, AGTR2, GLIS3, VASH1, CYP2D7, PPP1R3A, ZIK1, OR2T5,
SUV39H1, SGTA, RPP38, ING1, NPSR1, CT45A10, CCR7, CDK7, PCDHGB5, ZNF674, GPR52, OR2V2, OR9H1, OR5B2, GABRG2, XAGE1A, NEK10, PTGS1, CFAP418, CYP4F12, AGMO, RFC5, CLDN10, ANKMY2, OR2G6,
GMNC, PYCARD, PHACTR1, CARD16, STAT4, MYOF, RIOX2, KDM6B, BCAS3, OR4A15, RARA, OR10J1, MIX23, PDE8B, COX15, PRSS58, AKAP5, GFRAL, TMED1, CSTB, FOSL2, TRIM51, PROSER2, SLC10A5, CLRN1,
CYP26A1, C5AR1, DTNA, TAC1, HERC3, RPA3, NDUFB8, TSNAX, STK4, CDX4, IL20RA, DRC8, CCDC24, GOLGA6L6, KPRP, GOLGA6L24, GOLGA6L26, ITLN2, MCOLN2, ADPGK, WAS, ZNF709, ATPAF2, TMEM63B, RPS12,
ZNF559-ZNF177, GEMIN8, AP4B1, IL37, ARL13A, OR8B2, APOC2, PPP1R11, BTBD16, RIC3, GFM2, PIGV, TC2N, TEX10, SNRPA, IL20RB, P2RY12, SPIC, MAPK13, PSPN, EEF1AKMT4-ECE2, PCDHGA3, CENPI, PTRH2, BUB1B-PAK6,
GOLGA6L10, ATP10D, PHF20L1, ZNF229, PLEKHO1, XRCC1, BMP5, CA1, RBBP8, PNKD, ZSCAN5A, OR2T4, RAB43, ACKR4, EVI2B, SLC6A14, HABP2, SLC5A12, CLDN12, COQ4, ZNF691, PRM3, LZIC, NMNAT1, NCBP2L,
IL27, OR10T2, TET2, FAM216A, TNS3, TYRP1, TRIM6-TRIM34, OR4N5, TMEM225, SEZ6, METTL14, KCNIP3, CERCAM, IL3, GPER1, GPX7, TTC23L, MIA3, XCL2, IL1R1, L1TD1, DDX56, SUPT6H, IMPG1, MCM7,
AZIN2, SMAD3, OR2B11, CHRM5, GNAT3, CETN3, DKK2, MTMR9, ZNF385D, RNF148, USH2A, TGIF2, VPREB3, RNGTT, CT83, TMUB2, MRPS23, PCDHGA6, SGCA, GPX6, TXNDC8, BCAS1, RNASE3, MEIOB, TBC1D3G,
DUT-AS1, CES2, CIAO2B, CLNK, FMO1, NEU3, ENTPD4, OR10G9, PKN1, H3-3B, ZBTB9, C1QTNF7, LCE1E, CCT3, OR8J3, ZNF575, SCML4, VSIG1, MPP3, DOCK2, MOB4, ICOS, UGT2B11, ASAH2, CDK11A,
CDK11B, COL4A4, TFB1M, LCE6A, RAB9B, OR12D2, HEATR9, GOLGA8B, C4BPA, OR52E6, ZNF213, KCNK1, SLC35A3, EIF3E, ARAF, NPM2, NDUFA2, WTAP, IFITM2, ZMYND12, EDRF1, ASCL5, GRHL2, OR10A3, FGFR4,
MEF2B, IFRD1, ZNF280A, XRCC5, CCR2, PCK1, CDHR4, P2RY10, EXOSC8, ITPRIPL1, GRK3, NEK3, PCNX4, LPA, UNC13D, GLYATL1B, ITGA2B, RAB3GAP2, COL17A1, ALKBH6, RGS9BP, CEACAM21, KRABD2, TUBB, LIPI,
NBPF3, RNF185, FGF13, APOL4, FZD9, SH2D3C, SLC26A11, LACTB, HIGD1C, CD1E, SLC25A48, PHF14, RUBCN, PSMA4, LGALS3, CMTR1, SH3BP5, ISG20L2, ERLEC1, SLC33A1, GNB5, GPATCH3, UBQLN2, TAFA4, NIFK,
SND1, TF, STING1, OR10J5, GUCA1C, COMMD4, SLC15A2, IFT74, IGFBP6, JCAD, SCN2A, P2RY8, OR6A2, CDC42EP1, SPDYA, DEFB105A, PSMA7, GABRP, OR2L5, PEX11A, WDR93, NCOA3, AP5S1, SEPTIN8, G6PC1,
GPR149, EPHA3, ATXN1L, METTL2B, CCDC18, DEFB115, CADPS2, LSMEM1, OR7D2, TMPRSS11D, ZFP69B, FAM81B, DMXL1, KLHL9, NCKAP1L, SLC44A5, NKAPD1, KCTD3, MGAM2, SEPTIN2, CAPN8, ATP6V1E1, MUC7, SLC7A13, TECTA,
ART4, TAS2R9, KLRF1, GPHB5, TAAR1, OR4K14, LPP, ARHGAP11B, NPIPB12, ARHGAP11A-SCG5, CCDC70, OR2L2, ANAPC11, AMELX, PRMT6, PCDHA6, ABCA10, PCDHA12, OR5K3, PCDHA3, TRIM48, VSNL1, AKR1C8, LDHD, ATXN3L,
ILF3, RIMOC1, RAD51, HNF1A, SEC24A, DEFB1, MCOLN1, GARNL3, ZC2HC1C, MTHFD1, HIPK3, PTDSS1, MTERF3, PPP2CB, UGT1A6, MMP7, MMAB, OCLN, SEMG2, CYP4F22, ZBTB8A, RNF181, IGSF8, YIPF1, VIRMA,
S100B, PMFBP1, CCDC125, MRPL40, CRCT1, RUFY2, THAP12, IL17F, RRH, ASPG, MSR1, KAT7, DIDO1, GNL2, ARHGAP31, POLDIP2, VMA12, MASP1, TIMM23, PRSS16, CEMP1, ETS2, RSPRY1, PSME3IP1, WDR11,
SLC29A2, MAGEA9B, SFTPA1, OR51E1, CALCB, SLC39A8, IRGC, ZFAND2A, SGCE, PANK3, KLK8, CELA2B, ECSCR, UBAP2L, TLN1, FCGR2B, FCGR2C, RBKS, EMC1, COL21A1, VWA3A, SH3BGRL, SULT1C4, SENP1, ZNF446,
SCAMP3, CLCNKB, SH2D1A, TECTB, EDC4, BCLAF1, DSE, OR6C68, PIH1D1, SLC25A23, APCS, RIOX1, ZNF14, SF3A3, OR6C3, TMCO2, SLC4A7, SLCO6A1, PI4K2A, B4GALT3, GPR34, NFE2, COPZ1, IFNA7, HOXA11,
DHX38, ASCL3, CYFIP1, COMMD2, EHMT1, SSPN, CDH20, SLC22A2, TYROBP, HMGB1, ELP3, SLC38A7, THSD8, HEPH, MAGEB6, PAX7, PIGW, KNOP1, HMCN1, LIPN, AKAP9, TAS2R30, ABHD2, TAF1, RPUSD3,
RBMS3, ZCCHC8, XPNPEP1, CORO2A, CMTM1, RGS16, U2AF1L4, SERBP1, PARVB, C1QTNF9, TMEM151A, ROM1, DLG1, BTN3A3, MOCOS, NR6A1, COX7A2L, PCDHA5, QNG1, F13B, RBM20, NXF3, SYT14, USP47, RAB13,
LDLR, AP1AR, GPC6, ANAPC5, GATC, RNF34, TRIAP1, CNTN3, TMEM109, HAX1, SPACA9, OR51S1, UQCC4, PRB2, RSAD2, SH3GL2, RRP15, FAM220A, SMIM10L3, JMY, DMGDH, DBNDD2, ZNF682, RPL32, PRKCA,
DUSP14, TAF11L7, NF1, DGKH, HDHD5, CARMIL1, GHITM, MSH3, DHFR, TSPAN8, CEP85, MLF1, OR8H1, H2BC4, KIZ, ZNF711, MBL2, SEC23B, PROM1, IER3IP1, LIN9, NME5, ASB9, WDR83OS, IL11RA,
RAB42, FMN2, PTPN7, SLF2, NUTM2F, TOMM40, SLC34A1, PARP9, LILRA6, SLC18B1, XIRP2, DDC, CAMKK1, SIGLEC7, KRTAP5-10, ST8SIA6, ANKRD42-DT, MAP1LC3C, IMPDH2, ZNF772, PEX14, ZNF24, CRYBA1, SERPINE2, MREG,
CD207, ZNF418, CPNE8, ARID1B, SIAH3, CXCL6, GLT1D1, RADX, ZNF436, MAPK6, KRTAP5-4, NAT8, HNRNPH2, ARHGEF38, ABCC2, SLC25A17, ADAT3, SCAMP4, LYPD6, APMAP, PON3, OPN1SW, SSBP4, SLC26A2, OR9A2,
MAPK8IP3, S100A5, MPRIP, CXCL1, SIGLEC8, SNTN, TDRD1, TMEM144, CD84, ANKRD42, EGFL6, MBD4, RBM18, RPH3A, GNAI2, NRBF2, TARS1, BLK, PALLD, YAE1, BPIFA2, SCARA3, CENPW, GSTM2, UTP3,
CIMAP3, FAM124B, ENPEP, ACE, SLC25A30, NPL, PRAMEF12, ARR3, G3BP2, EIF5, ZNF101, NLRP10, CHMP5, OR13J1, TTLL3, MARCHF3, FPR2, PROB1, H1-4, RCHY1, TRIM59, PLAA, KCNG4, TRIM31, PRSS48,
HR, VNN2, NELL2, ASH1L, MSTO1, FLYWCH1, SPATA4, KRT23, ESS2, LAIR1, ZDHHC9, TMEM54, COX6B1, ADAMTS9, PGCKA1, CIMAP1D, NBEAL1, PEX26, DNAI2, MAGEB2, GOSR2, KLHDC1, HOXC4, CPZ, GUCA2B,
TBC1D15, POC5, NFRKB, MRPL13, MTBP, DSC3, ZBTB10, FMO3, IL10, ZNF263, TMEM126A, AAMDC, SPMAP2, TSPY10, TTBK1, PHLDB2, EGF, KCNK2, PCDHB13, GPATCH2, OR8B3, DPH1, CCNH, GOLGA6L7, TP53INP2,
MPP4, OXR1, NEUROD2, MEOX2, NFKBIZ, SPATS2L, SMIM26, OTUD6A, SNRPE, MRPS31, ADIPOR1, INAFM1, NPIPB8, DNAJC16, KIF22, ZFP41, NACA2, C1QTNF6, ADCY10, NOP53, MRPL44, ILDR1, SGO1, SLC28A1, IL31,
LINC02560, PLA2G4A, IL12RB1, TMEM161A, PRSS55, OR10AC1, PPP3CB, SYT12, CD274, B3GALT5, UBAP2, OR52A5, ANKRD49, MRE11, FANCC, MOCS1, DMAC2, FOXR2, RTTN, CMA1, PACRGL, NUP205, EIF4ENIF1, DNHD1, ANO7,
CSNK1G3, CCDC200, RCAN1, TBXAS1, ALG3, STK26, EEF1AKMT4, ABT1, DHX36, CLPB, BTBD1, LRRC31, CRB1, TRPM5, KCNQ1, ZNF397, HESX1, APPL1, RRAGC, CHRNA4, SH2D5, ZNF30, CLIC5, VEPH1, SLC38A3,
SUGP1, THAP6, NAPG, SLC31A2, PEDS1, MAP4K5, INO80E, DEFB112, ITGB7, KRTAP10-7, CREBRF, CBR1, ACACB, P2RX5, SLC38A8, PDHA1, GLCE, GORAB, LCE1C, H2AB1, H2AB2, ANKRD18A, BPNT2, FAM131A, ASPRV1,
EPG5, CD36, PRKD2, RITA1, FAM90A1, UTS2, NECTIN4, OGFR, MX2, NUDT10, EEIG2, MED28, RPSA2, GPRASP1, INA, NT5C2, FAM162A, GALNT6, RCE1, KRTAP3-2, NMBR, VTA1, NDUFA9, AKAP3, ZNF689,
CAPN6, GCH1, NENF, FN1, PER1, HNRNPA1L3, THSD1, TBC1D22B, CTTN, SP6, AKAP14, GAR1, GOLGA6L1, ADAM22, SPPL2A, NAXD, WDR41, TMEM141, PHF19, ARHGEF19, WASL-DT, STX5, FAM90A23, RBBP5, VLDLR,
DCDC2, UBE2E1, HDAC11, WNT5A, MAGED2, RNF19A, SCGB1D2, STX19, RNF212B, TRPC5, PI16, KNL1, TIMM10, GTF2H1, LRRK1, HPS5, KRTAP10-6, ELAVL2, SPACA5B, MGP, ARL11, PRAMEF8, GPN3, PABPC1L2B, MBD3L5,
TSPO2, RHBG, RAG2, SAXO1, RRAGA, UCP3, RAD54B, RNF138, CASC3, AAK1, CATSPER4, NOBOX, MECR, ETV3L, UGT1A1, CHMP4B, COMP, KLRC4-KLRK1, NSRP1, CD2BP2, MARCHF8, GTF2H2, ZXDB, SMIM44, PCNP,
ELMO2, MGAT5, IL2RG, GPR6, GEMIN6, SRSF7, TRIM64C, MFAP1, SOAT2, MICB, TOP2A, SRSF5, TBC1D3I, SLC38A10, KLHL36, SESN3, MYLK3, ZNF717, CCDC146, OAS2, DOC2A, KXD1, SLC4A8, NELFB, SIRT2,
PPP1R14D, LSM11, H4C7, LCE2A, TCN1, NEUROD4, S100A13, PLGLB1, AOC2, M1AP, SLC2A5, OR2H1, CLN5, GALNT8, ZNF114, SLC7A8, EPPK1, MARCHF2, STOML3, SFTPA2, NUDT21, XRCC6, CSRNP3, TMEM181, ZSCAN32,
SOX30, RNF123, CCL5, ACTG2, CCDC97, TEKT1, PSMD9, OR52N4, POLR3H, LYRM2, GZMA, SERTAD2, TTK, NBDY, PABIR3, CLIC1, GRAMD1B, H2BC5, CDKL1, PLEKHA3, KIF20B, MIIP, GLRA1, TCEAL4, RBL1,
DYNC1H1, CPHXL, NAALAD2, LRRC17, PCP4, IL23R, NOD2, MLKL, TAF1C, PEX11G, SIRT1, AASDHPPT, IL20, BTG3, MMACHC, ZNF814, NUP155, TSPAN7, TYR, TTC17, OR5I1, TBX15, RBBP6, ATP6V0B, PRPF38B,
SPANXA2, METTL9, MARK2, FXYD1, COLEC12, WFDC11, PLD3, ZNF595, WDR44, ABCB5, CDKN1B, CDK2, CALCOCO2, RUNDC3A, HMMR, CFAP210, OR12D1, OR9G9, DEFB128, CRTAM, MCM3, EGFL7, PUF60, SWT1, TRIM38,
NBR1, PRPSAP2, STIMATE, STIMATE-MUSTN1, OR13H1, PLPPR2, VPS72, PRSS36, LANCL3, FBF1, OR14K1, POT1, CCDC92B, EPCAM, BZW1, TPSB2, ENO2, GRIK5, PRKAB1, KANTR, TACR3, LRIG3, NUDCD3, GOLGA2, PIK3C2G,
ATXN7, RSPO4, CDY1, ABHD17C, NEK2, TBC1D21, KCMF1, MS4A2, FFAR1, ERCC3, NKG7, DAZL, MRPL51, SOX6, CLDND2, CSTF2T, KYAT1, PCDHGA1, PGBD1, SAMD7, DNA2, AMBP, KLHDC9, KIF4A, DMD,
OLIG1, ZNF417, VXN, ASGR2, SLC23A1, WDR89, PTPN6, FTHL17, BCHE, TRARG1, SPRYD4, TIGAR, ISL1, SCIMP, MIER2, LOX, IL25, RAB34, AKR1B15, NR2C2, DPPA4, KCNH7, FUT5, TPD52L3, OR51G1,
NUP107, PTH1R, CDADC1, OR52I2, NUBP2, PHGDH, SSR3, TAF11L2, HJV, BORCS8-MEF2B, COL4A3, ADIPOR2, RHD, ATF7IP, DZIP3, FBXO27, MMP12, METTL5, GASK1B, ITGA8, PEX12, DDX18, TMEM258, FADS2, HEPN1,
EMC2, ZNF501, CDH4, FLRT2, PIK3R4, GOLGA8G, ATP6AP2, SLC26A4, RNF146, DEFB126, ATAD1, RND1, PRDX4, SMARCAL1, ADAMTS19, IGFL4, REXO5, IL33R, IL18R1, GOLGA6L2, GYG1, CAPN10, OR13G1, GOT2, DUS4L,
DUS4L-BCAP29, GNG10, QDPR, SIRPD, ARHGEF28, APOBR, GABARAP, TTC12, GNA15, OGFOD1, DCAF11, RAB4B, TNNT1, PRR20G, SLC7A3, MAP1LC3A, BCL2L15, ARMC10, SMIM20, RBM27, ELANE, RTP5, NPNT, OR5D3, ENO4,
TTC21B, BCS1L, FBXL5, RUNX2, SLC13A1, SLC43A3, OR2Z1, OR8B8, FAM47B, EPAS1, ANKUB1, RGS18, ZNF557, MBD3L3, ZNF160, GAA, PSMC4, DESI2, ZNF324, CCDC12, FAF1, POLA1, SLC71A2, CHD9, UGT2B4,
FLT3LG, GBP2, LDLRAD2, OR2H2, H1-7, ERP27, MRC1, PVRIG, OR7C2, AUP1, HTRA2, ZNF677, CRIPT, SLC9C1, LALBA, SREK1IP1, KCNE4, OR10V1, ANXA7, SLC17A6, SH2D6, CCNL1, RAB29, SDR39U1, TACC2,
STARD10, REC8, SPDYE6, GJC3, ABRAXAS1, OR5T2, TIRAP, LRRK2, DEK, ITSN2, SDK1, TBC1D3L, GRHPR, RPL10L, TRIM2, ZKSCAN8, PRSS53, FBP1, SWSAP1, IL4, BTBD8, MOGAT2, CGB5, XRCC3, ZFYVE21,
MAP4K4, CDC16, NAA35, TIMD4, CENPK, ATP5ME, NADSYN1, DHCR7, OOSP4A, SLC36A3, SAA2-SAA4, SAA2, SGK3, HSP90B1, MICU1, TENT2, A4GNT, TAS2R19, CD200R1, E2F4, MRPL49, CLCN1, FAU, AP1G1, PARN,
MLLT10, PDZD11, MED26, VPS4B, KLHL6, KLK2, TSHZ1, OR52B4, MLC1, CRISP1, DEUP1, MYH2, PPP4C, SDF2, SEC24C, ZNF143, ERBIN, KCNB2, ACYP1, GCC1, EFCC1, DHX34, FOXO3, UBE2U, TEX101,
CDKL4, CCL20, DYNLRB1, BCL11B, CPB1, HSD17B4, SRCAP, PDXDC1, ZDHHC6, HPS3, ZNF831, RAD17, MYCBP2, PEX13, WFDC6, TDG, UQCC6, NAPEPLD, BIVM-ERCC5, BIVM, POGLUT2, MAGEA11, OR3A3, YTHDC1, MYT1L,
ZNF664, PILRA, OR6C75, GDAP1L1, ZNF821, SEC13, PCGF1, METTL25B, TRIP6, TERB2, OR2C3, SLC3A2, UNC5A, CCNJ, ZNF337, MDN1, MBIP, GRN, FTSJ1, PMEL, ACTN2, CASP12, MSANTD4, EYA3, GAPDHS,
PRICKLE1, PLEKHG7, ANKRD66, CARD14, PFN2, STXBP3, SNRNP200, MUSK, MYPN, ZNF627, ELOF1, PIK3CB, FAM47C, TH, SNRPN, FAM3D, TMEM156, R3HCC1, FBXW2, CCDC62, ADAM29, GLRA3, EZHIP, FDPS, IRAK4,
RNASE9, FCRL1, ALDH8A1, CHIA, NFKB2, RANGAP1, EVI2A, NTM, TXNDC12, RBMY1F, CHD1L, TMEM202, ZNF235, OSBPL1A, MYL5, IL17RD, PPM1D, SNCAIP, UBE2NL, PLPBP, FAM3A, MGST1, FBLIM1, CSF1, MEAK7,
SHOC2, ZNF552, ST20-MTHFS, CACNA1A, MT1B, TRIM44, CCND3, SLC35A1, LNPK, FZD6, TGFB2, HNRNPD, OLFML2A, WHAMM, TRIM40, PSMB5, MED23, ENPP3, BPIFB1, STEAP2, NBPF8, KLRG1, GIT2, TRA2B, SERPINB6,
GRIA1, ACCS, MAPKAP1, ZNF212, KRTAP11-1, ZNF251, RAD52, REELD1, LINC02610, IL36G, SASS6, TRMT13, CLDN24, KRT10, SBK2, UNC93A, OR4M2B, UBB, UGT2B10, PDCD4, DUOX2, UGT2B28, PRKAR1A, GPR87, HMGN3,
TAF2, RHOD, CXCL10, PXMP2, AMTN, ZBP1, OR11H1, ARPC3, OR11H12, RPSA, IMPA1, SNX29, NPIPB2, RBM28, PISD, WDR72, OR4D11, AGTPBP1, MAB21L1, RERE, GPAT3, ZNF225, MAGEB16, OR1J2, RBAK-RBAKDN,
KDELR2, TMEM139, SCARB1, ZC2HC1B, MEA1, FPGT-TNNI3K, NCAPD2, SMPDL3A, TBX3, PDCD2L, DYRK1A, AP2B1, KPNA2, GIMD1, PDZRN4, GHRL, UGT8, GPR107, FRAT1, BATF2, LETM1, KLHL15, ELP4, TBCC, IMMP1L,
KRT40, OTX2, PRRX2, AOAH, PIWIL3, SCYGR4, VPS45, GPR148, ZNF169, HSPBP1, HIVEP1, DMTN, ATP6V1H, OTOR, MPG, PYDC2, ZBBX, CROCC, PNN, HAO1, ADRA1B, RPL3L, RNF152, SAPCD1, NECTIN3,
ZNF541, HPX, DNAJC12, STAP2, LRRC40, BRDT, CAPZA2, DYSF, YIF1B, EBF1, CANT1, RABIF, NUMB, OR5C1, SERAC1, FOXR1, IL1B, ADGRL2, UBIAD1, DNAH11, TRDN, HYPK, PCM1, H2AP, PRIMPOL,
OR5T3, PPCS, TMEM126B, TEX50, UAP1, HLA-DMB, SPINK7, CFAP161, PRRC1, OR2L3, IFT81, TAS2R46, KLHL28, FSBP, SSB, TES, MSRA, KRTAP9-4, FAM151A, KRTAP4-1, PM20D1, OR8D1, NBPF4, PLCB1, G6PC2,
MYO1H, PSMB2, SLC31A1, LRRC66, ANKRD61, AGR2, SIRPB2, ASB11, EIF4B, NPIPB11, ACTR5, OAS3, DNAJC15, ATOSA, KRTAP9-3, RAB21, CCDC175, EIF3F, OR4Q2, CNTF, TRIQK, CDK18, NECAP1, EXD1, CHORDC1,
NOX1, RNF141, VWC2, LCK, LIPC, THBS1, HRCT1, FAM177B, PCDHGB6, RANBP6, MRPL50, TMPRSS7, OR6N2, HASPIN, GJD4, BDKRB2, CDC73, ATCAY, ZMYND11, RDH16, KCNH8, SLAMF7, PIMREG, RBMXL2, TRIM64B,
AMPD2, KRTAP19-3, RIPOR2, OR10AD1, RPS6KA6, HIF1AN, NR5A2, MCHR2, SERF1A, SERF1B, LIPJ, LSG1, METTL4, NDC80, FCER1G, C1QBP, NME7, BLZF1, ETFA, THUMPD2, UGT2B17, TNIP3, COX7A2, AGR3, OTOGL,
C3AR1, HGD, OR8K1, SNRPG, GANC, EXOSC7, OR2G3, ACE2, STK16, AGO3, GLB1L, NOL6, NDUFC2, IDS, FHIT, SLC35F6, CENPA, TAF11L12, CSP2, ITGB4, MX1, KCTD15, CCND1, PDZK1, CDCP2,
TMIGD1, TM4SF1, STK11IP, SLC29A1, KRTAP19-2, GPR88, SPMAP1, ABCB4, ABI2, THYN1, ACAD8, OR2T6, OR10K2, H2BC18, PPARGC1A, COL10A1, RSL24D1, ALAS2, PRH2, CCDC50, TRAPPC3L, WDR77, PPP3CC, ZNF587, ZSCAN30,
ITIH2, GNG7, IMPG2, SAR1B, NPEPPS, HEPACAM2, SYS1, CLDN25, CNDP2, RFXANK, OGDHL, EYA1, ARMH4, ENTPD1, TRPC7, ZIM3, ZW10, FGG, ZFP14, TMPRSS11F, PICALM, ZNF334, DNAAF4, PDE4D, NUPR1,
LIPH, PAQR8, BAX, RNASEK

Gene set: SIX1
SIX homeobox 1. The protein encoded by this gene is a homeobox protein that is similar to the Drosophila 'sine oculis' gene product. This gene is found in a cluster of related genes on chromosome 14 and is thought to be involved in limb development. Defects in this gene are a cause of autosomal dominant deafness type 23 (DFNA23) and branchiootic syndrome type 3 (BOS3). [provided by RefSeq, Jul 2008] (NCBI Entrez Gene Database, 6495)
Link: https://ncbi.nlm.nih.gov/gene/6495
